Organism: Mus musculus
Source: Enrichr library MGI Mammalian Phenotype Level 4 2024
Set type: genes associated with a phenotype
Resource: http://www.informatics.jax.org/

Genes (125):
- Grin2b (glutamate receptor, ionotropic, NMDA2B (epsilon 2))
- Tfam (transcription factor A, mitochondrial)
- Scyl1 (SCY1-like 1 (S. cerevisiae))
- Srr (serine racemase)
- Homer1 (homer scaffolding protein 1)
- Nrp2 (neuropilin 2)
- Cd40lg (CD40 ligand)
- Pink1 (PTEN induced putative kinase 1)
- Htr1a (5-hydroxytryptamine (serotonin) receptor 1A)
- Slc9a5 (solute carrier family 9 (sodium/hydrogen exchanger), member 5)
- Bdnf (brain derived neurotrophic factor)
- Igf1 (insulin-like growth factor 1)
- Pask (PAS domain containing serine/threonine kinase)
- Bbc3 (BCL2 binding component 3)
- Cacna1c (calcium channel, voltage-dependent, L type, alpha 1C subunit)
- Ptger2 (prostaglandin E receptor 2 (subtype EP2))
- Egr3 (early growth response 3)
- Gng7 (guanine nucleotide binding protein (G protein), gamma 7)
- Vsx2 (visual system homeobox 2)
- Bace1 (beta-site APP cleaving enzyme 1)
- Myd88 (myeloid differentiation primary response gene 88)
- Il6 (interleukin 6)
- Kdm6b (KDM1 lysine (K)-specific demethylase 6B)
- Aqp4 (aquaporin 4)
- Malat1 (metastasis associated lung adenocarcinoma transcript 1 (non-coding RNA))
- Ap3d1 (adaptor-related protein complex 3, delta 1 subunit)
- Slc7a10 (solute carrier family 7 (cationic amino acid transporter, y+ system), member 10)
- Tnfrsf1a (tumor necrosis factor receptor superfamily, member 1a)
- Abcd2 (ATP-binding cassette, sub-family D member 2)
- Casp6 (caspase 6)
- Plg (plasminogen)
- Adgra2 (adhesion G protein-coupled receptor A2)
- Mpz (myelin protein zero)
- Oprm1 (opioid receptor, mu 1)
- Ccr5 (C-C motif chemokine receptor 5)
- Aff3 (AF4/FMR2 family, member 3)
- Homer2 (homer scaffolding protein 2)
- Slitrk1 (SLIT and NTRK-like family, member 1)
- Plppr4 (phospholipid phosphatase related 4)
- Plcb4 (phospholipase C, beta 4)
- Prkacb (protein kinase, cAMP dependent, catalytic, beta)
- Tmem184b (transmembrane protein 184b)
- Mafb (MAF bZIP transcription factor B)
- Ap3b2 (adaptor-related protein complex 3, beta 2 subunit)
- Galc (galactosylceramidase)
- Grin1 (glutamate receptor, ionotropic, NMDA1 (zeta 1))
- Sarm1 (sterile alpha and HEAT/Armadillo motif containing 1)
- Itm2b (integral membrane protein 2B)
- Cep135 (centrosomal protein 135)
- Gnao1 (guanine nucleotide binding protein, alpha O)
- Rora (RAR-related orphan receptor alpha)
- Cacna2d3 (calcium channel, voltage-dependent, alpha2/delta subunit 3)
- Arc (activity regulated cytoskeletal-associated protein)
- Clcf1 (cardiotrophin-like cytokine factor 1)
- Slc18a2 (solute carrier family 18 (vesicular monoamine), member 2)
- Pts (6-pyruvoyl-tetrahydropterin synthase)
- Hexb (hexosaminidase B)
- Slc6a9 (solute carrier family 6 (neurotransmitter transporter, glycine), member 9)
- Shank2 (SH3 and multiple ankyrin repeat domains 2)
- Kif1a (kinesin family member 1A)
- Slc1a3 (solute carrier family 1 (glial high affinity glutamate transporter), member 3)
- Hapln2 (hyaluronan and proteoglycan link protein 2)
- Pfdn5 (prefoldin 5)
- Dlk2 (delta like non-canonical Notch ligand 2)
- Slc25a12 (solute carrier family 25 (mitochondrial carrier, Aralar), member 12)
- Mfsd2a (MFSD2 lysolipid transporter A, lysophospholipid)
- Sh3kbp1 (SH3-domain kinase binding protein 1)
- Oxct1 (3-oxoacid CoA transferase 1)
- Cacna1g (calcium channel, voltage-dependent, T type, alpha 1G subunit)
- Ranbp2 (RAN binding protein 2)
- Slc17a5 (solute carrier family 17 (anion/sugar transporter), member 5)
- Ip6k3 (inositol hexaphosphate kinase 3)
- Cacna1a (calcium channel, voltage-dependent, P/Q type, alpha 1A subunit)
- Dst (dystonin)
- Nrxn1 (neurexin I)
- Gpr88 (G-protein coupled receptor 88)
- Nos1 (nitric oxide synthase 1, neuronal)
- Chrna4 (cholinergic receptor, nicotinic, alpha polypeptide 4)
- Grn (granulin)
- B4galnt1 (beta-1,4-N-acetyl-galactosaminyl transferase 1)
- Hrh3 (histamine receptor H3)
- Prmt8 (protein arginine N-methyltransferase 8)
- Eif2b5 (eukaryotic translation initiation factor 2B, subunit 5 epsilon)
- Cstb (cystatin B)
- Thop1 (thimet oligopeptidase 1)
- Bhlhe22 (basic helix-loop-helix family, member e22)
- Slc6a2 (solute carrier family 6 (neurotransmitter transporter, noradrenalin), member 2)
- Cnr1 (cannabinoid receptor 1)
- Fgf14 (fibroblast growth factor 14)
- Abcd1 (ATP-binding cassette, sub-family D member 1)
- Ccdc85c (coiled-coil domain containing 85C)
- Ndrg4 (N-myc downstream regulated gene 4)
- Kl (klotho)
- Apod (apolipoprotein D)
- Jam3 (junction adhesion molecule 3)
- Mecp2 (methyl CpG binding protein 2)
- Gtf2ird1 (general transcription factor II I repeat domain-containing 1)
- Filip1 (filamin A interacting protein 1)
- Usp14 (ubiquitin specific peptidase 14)
- Rtn4 (reticulon 4)
- Six1 (sine oculis-related homeobox 1)
- Slc6a7 (solute carrier family 6 (neurotransmitter transporter, L-proline), member 7)
- Utrn (utrophin)
- Slc17a6 (solute carrier family 17 (sodium-dependent inorganic phosphate cotransporter), member 6)
- Wdr62 (WD repeat domain 62)
- Gjb6 (gap junction protein, beta 6)
- Lynx1 (Ly6/neurotoxin 1)
- Sox2 (SRY (sex determining region Y)-box 2)
- Stx1a (syntaxin 1A (brain))
- Phyh (phytanoyl-CoA hydroxylase)
- Psap (prosaposin)
- Trpa1 (transient receptor potential cation channel, subfamily A, member 1)
- Htt (huntingtin)
- Nos3 (nitric oxide synthase 3, endothelial cell)
- Tlx3 (T cell leukemia, homeobox 3)
- Slc17a7 (solute carrier family 17 (sodium-dependent inorganic phosphate cotransporter), member 7)
- Cxcr4 (C-X-C motif chemokine receptor 4)
- Mkln1 (muskelin 1, intracellular mediator containing kelch motifs)
- Hexa (hexosaminidase A)
- Ncald (neurocalcin delta)
- Btbd9 (BTB domain containing 9)
- Tacr1 (tachykinin receptor 1)
- Clcn3 (chloride channel, voltage-sensitive 3)
- Kcnk5 (potassium channel, subfamily K, member 5)
- Adgrl1 (adhesion G protein-coupled receptor L1)

Set: Abnormal Nervous System Physiology MP:0003633
